EPHA8 (EPH receptor A8)
Homo sapiens, KEA3, The Kinase Library library

Content: substrates predicted from peptide-array kinase motifs

Predicted substrates (69):
VAV2, TWF1, THEMIS2, GCSAML, FGD6, ARHGAP5, VAV1, ACAP2, GTF2E1, LSM14B, LCP2, SLC12A4, DDX41, FYB2, SH2D2A, CFAP97, U2SURP, ARHGEF10L, PARD3, PTPRB, PALMD, DBNL, GBE1, CNOT9, PRRC2A,
CKAP4, FHIT, SKAP1, GUCY1B1, ARAP3, PTK2B, ERBB3, ARHGAP35, TOM1L1, DYNC1LI1, PAG1, FCRL3, PIK3R2, SKAP2, VAV3, LRP6, SCARF1, LIME1, SLC12A5, FHOD1, FYB1, MCC, HCLS1, ANKLE2, MAGED2,
ARHGEF40, NYAP2, SLITRK6, ANTXR1, ZNF598, ARAP1, PRRC2B, HBS1L, CD226, RABL6, PTK2, AHNAK, COPB2, ARHGDIB, DCTN2, IKZF3, IPO8, PRRG1, GCSAM
